Organism: Homo sapiens
Source: Harmonizome dataset GO Biological Process Annotations 2015
Set type: biological process

Genes (725):
GATA1, PAK1, TNFRSF21, PLPP4, PGLYRP1, IRAK4, RSAD2, XCL1, BLM, IFI16, LAG3, JAK3, TEC, FCER1G, TNFSF11, NCR3, ITGA2, HAX1, SLC11A1, PYCARD, ZP4, PTPRJ, WIPF2, ZP3, C1RL,
CD47, CD36, CREB1, RFTN1, TESPA1, BLOC1S6, CCL21, TMEM102, PRKCB, RIPK3, ELMO2, RARA, GATA3, PF4V1, CD81, MIF, IGFBP2, TMEM64, MS4A2, ZBP1, IFNG, RAC2, FCER1A, CXCL5, S100A14,
ZBTB16, PDE4B, CD79B, BLOC1S3, TAB3, KLHL6, MYO10, CSF1, TMIGD2, TLR1, CTSL, CD2, NCK2, POLR3F, CDC42, PIK3CD, LTF, PLA2G6, CSK, CXCL10, IDO1, NFKB1, GPLD1, NFKB2, ATF1,
PLA2G7, VCAM1, CTLA4, VAV2, RCOR1, C1QA, CD86, ANKRD17, FOXJ1, WASF2, VASP, IL18, HRG, DUSP4, YES1, CD46, TGFB1, WNT3A, IFNL1, UBE2N, TIRAP, STAT5A, KMT2E, THEMIS, C1QBP,
CD5, NOD1, COCH, CRHR1, FOXP3, CCR7, RNF31, MALT1, HLA-G, C5AR1, ZBTB46, ABL1, HPX, KITLG, IL36B, FOS, TLR6, TAC1, C3, EGR3, MADCAM1, IHH, CXCL11, PRKCH, MASP1,
FOXO3, ENAH, IL2RA, BTLA, LGALS1, TLR9, PLSCR1, NCK1, ARNT, VAMP3, TNFSF13B, NCKAP1, IL20, RABGEF1, IL7R, POLR3B, KDM1A, MIA3, RUNX1, RGCC, PIK3CA, WNT5A, ZAP70, ITPR3, IRS2,
RPS6KA2, CTSG, ACTR2, RPS6KA3, IRF7, TRIM15, TAP2, GATA2, CCL7, RPS6KA5, CFI, MASP2, BMX, NFAM1, PRKCA, LGALS8, LY96, SERPING1, LILRB1, ABI1, IKBKG, ID2, MYD88, CREB3, MZB1,
AXL, TANK, CBLB, NOD2, RELA, FFAR2, CD59, HHLA2, HSP90B1, MAPK14, MAP3K1, THEMIS2, PF4, SARM1, USP17L2, MAP2K6, DNAJA3, OCSTAMP, CCL5, ACVR1B, DUSP7, SPG21, UBA52, ACTB, INHBA,
STX4, IL2, EXOSC3, TRAT1, HSP90AA1, S100A7, IL27RA, TAB2, MMP2, LSM14A, HES1, RPS19, CFB, MED1, BCL10, WIPF1, PIK3R2, VEGFC, ITGAM, PDPK1, RBCK1, ZNF16, IL21, C8A, MYB,
RAC1, IL13RA1, DDX60, DMBT1, PTPN11, LCK, CCR1, CXCL6, TNFRSF4, SOCS5, FCGR2A, ICAM1, ADORA2B, IRAK1, MAPKAPK2, TRAF2, PLEKHA1, VNN1, CD37, DHPS, BTN3A1, HMGB2, CR1, VEGFD, POLR3G,
PAG1, GAS6, NSD2, LAMP1, DPP4, NLRP10, HSPH1, CD28, MAP2K1, PTEN, LEF1, FYB1, HLA-DPB1, BST1, NCKAP1L, PGLYRP4, STAT5B, UBE2D1, SH2D1A, LCP2, MR1, UBC, CXCL1, HSP90AB1, FGR,
TLR10, CA2, CMKLR1, CALR, TICAM1, FCN2, IL34, C8B, BDKRB1, PPBP, CAMK1D, CORO1A, SKAP1, MAPK10, MAP3K7, PDE4D, STAT6, CLU, BIRC2, CNR1, PIK3R4, HLA-DRB1, GPR183, IKBKB, PAK2,
ZBTB1, PIK3AP1, MAPK3, PDCD2, MBL2, C4BPA, RPS27A, ITPKB, C3AR1, F2RL1, TEK, IL13, ATF2, IL5, C1R, TLR4, ELMO1, LAT, TGFBR2, FCGR1A, CGAS, FOXF1, PAK3, BCL2, CRK,
CD247, LTA, CCL3, IGF2, ITPR2, CDK1, TLR8, FZD5, CFP, IRAK3, F7, CFL1, UBE2D2, NOS2, OGT, ISG15, ETS1, PRKD2, NCKIPSD, MLST8, ADAM10, PGLYRP3, ZNF335, CACNB4, TNIP1,
CDKN1A, CHRNB2, PIK3CB, SH2B2, SMAP1, IL6ST, CXCL9, TNFSF13, HPS1, TLR2, CYLD, NR1H3, VEGFA, C8G, LGALS3, CD19, HLA-DQB2, ICOS, PRKCE, CD101, IKBKE, HLA-DRA, IL1B, TRIL, IL12B,
PLVAP, MAPK9, ACTR3, GPR68, CD226, RICTOR, MOG, MYO1C, AZGP1, SERPINE1, PPARGC1B, SYK, FGF10, CFD, MTOR, KRT1, EREG, ARPC2, RB1, B2M, SPTA1, MEF2C, MYO1G, TRIM5, HLA-DQB1,
SRC, CD83, TNFRSF13C, MAP3K14, MEF2A, C2, POLR3D, LYN, ELK1, TBK1, NFKBIB, ARPC3, CR2, CD300A, ADA, RIPK2, CASP8, PRKCZ, BCL6, PRKCD, IL12RB1, CSF3, RIGI, IL36R, TNFSF14,
IL23A, LAT2, IL4R, SASH3, SPACA3, EFNB1, BCAR1, CD3D, CD24, P2RX7, SNX6, ABCB5, TNFSF9, EDN2, ASXL2, KLF10, C5, MAPK1, IFIH1, CNPY3, FERRY3, XBP1, N4BP2L2, HLA-DRB4, CD40,
C9, EDN3, TLR3, ITPR1, ELANE, ARPC1A, CD14, TESC, AIM2, BLK, HIF1A, CRP, IL7, MAPK11, TGFB2, CD3E, FER, CFHR1, DUSP6, TRAF6, STX7, BAX, IFNB1, PSEN2, C1QC,
C4BPB, CD55, AP1G1, CD80, GRB2, MAP2K4, UNC13D, ACIN1, STOML2, IL15, ATP6AP1, PLD2, IFNL4, PNP, LEP, CD79A, AP3B1, SPON2, VAMP8, PVR, WIPF3, C1S, IL4, CLEC7A, STING1,
THBS1, TNF, TNFAIP3, OTULIN, IGF1, TNFRSF14, HFE, WAS, IL12A, NFKBIA, CD4, TRAF3, CXCL2, ARPC5, C7, SIN3A, FLT3LG, MAPKAPK3, CTSK, TXK, MARCO, TLR5, PPP2R5D, PPP2R3C, HLA-DMB,
NLRC4, VAMP7, CXCL8, TAB1, ITK, KCNN4, ITGA2B, BTK, UBB, CMTM3, IRF3, GLI2, PELI3, ADAM8, WASL, CTNNBIP1, CD274, CFH, TLR7, CHUK, PLCG1, VAMP2, SEMA7A, PTK2, C1QB,
CACNB3, PRDM1, NECTIN2, C6, EBI3, CFHR5, CXCL3, DCSTAMP, PTPRC, PIK3C3, CYFIP2, MAVS, PCID2, RIPK1, HCK, PIK3R1, TNFSF4, UNC93B1, MNDA, CXCL13, IRAK2, GRAP2, GLI3, CD1D, BIRC3,
CTSS, NFATC2, MAPK8, MICB, SIRPG, AKT1, LAX1, SLA2, ADORA3, PDCD1LG2, RPS6KA1, FCN1, RARRES2, ADAM17, FADD, GAB2, CCL2, CARD11, FYN, FFAR3, VTCN1, REG3G, IFNL2, SELP, MAP2K7,
PELI1, ZNF580, ACVR2A, EDNRA, HLX, PGLYRP2, SCIN, FOXC1, PDCD1, ACTG1, IL33R, VAV1, THBS4, IKZF1, CCR2, PELI2, CLCF1, IL33, CD74, CARD9, HLA-DQA2, MAP3K8, IL3, IFNK, LBP,
RBP4, ACOD1, CAV1, THY1, HLA-F, HLA-DRB3, CARMIL2, JUN, ANXA1, DOCK1, COLEC12, SART1, FES, FCGR3A, PLCG2, DHX58, INPP5D, IL6, CXCR2, RAB7B, IFNL3, LYST, HCAR2, BAIAP2, HLA-DRB5,
TNIP2, MYH2, MAP2K3, TAL1, VAV3, PAXIP1, ANKRD54, SELE, CD27, GPRC5B, ITGAL, TBX21, FCER2, STK11, CD276, BAD, AIF1, PTK2B, HLA-E, EDN1, MAPKAP1, VSIG4, GPAM, CCL24, SH2D1B,
PTPN6, GNAS, IL17A, SNX4, HLA-DPA1, STXBP2, PSEN1, ITCH, UBE2D3, CD3G, CD38, SUSD4, SHH, AP3D1, ATXN1L, TNIP3, LIME1, HMOX1, THPO, MAP2K2, FCN3, LIF, CTSB, AQP3, CRTAM,
CXCL12, HSPD1, SIRT1, ITGB2, MAPK7, LGMN, CCL20, TREM2, POLR3C, HOXA5, CCL19, DUSP3, LIMK1, TACR1, NKAP, CADM1, IL23R, NLRC5, JAG1, BRK1, IL6R, PRKCQ, PLA2G1B, ATP11C, ADK

Set: positive regulation of immune system process
Any process that activates or increases the frequency, rate, or extent of an immune system process. (Gene Ontology, GO_0002684)
Link: http://amigo.geneontology.org/amigo/term/GO:0002684
